Organism: Homo sapiens
Source: Harmonizome dataset Pathway Commons Protein-Protein Interactions
Set type: interacting protein
Association: protein-protein associations from low-throughput or high-throughput protein-protein interaction data
Measurement: association by data aggregation

Genes (66):
LRFN1, KLK8, IBTK, HAUS5, MON1A, EIF3L, ZNF579, GNA15, GNAQ, RAB2A, LIG1, COMT, ARFGAP1, DUSP21, ADRA1A, TUBB2B, SCN5A, CTSB, CALM1, PRKCG, BBS10, PPP1R9A, PRKCSH, GNAS, RIN3,
HSPA8, TSPAN15, FZD5, COPB2, GDE1, EIF3E, REEP5, IER3IP1, WDR74, PRKN, COPB1, CRMP1, ZYX, NIPSNAP1, PRKCB, GNAO1, RAP1B, RABAC1, CEP126, GNA14, GNAI1, PRKCA, GNAI2, UBC, VPS29,
ADRB2, CHD3, ZBTB48, GNAI3, GNA11, DDR1, PPP1R9B, GIT1, ADCY5, UBA52, XRCC6, NINL, CLTA, METTL18, DYNLL1, PRKG1

Set: RGS2
regulator of G-protein signaling 2. Regulator of G protein signaling (RGS) family members are regulatory molecules that act as GTPase activating proteins (GAPs) for G alpha subunits of heterotrimeric G proteins. RGS proteins are able to deactivate G protein subunits of the Gi alpha, Go alpha and Gq alpha subtypes. They drive G proteins into their inactive GDP-bound forms. Regulator of G protein signaling 2 belongs to this family. The protein acts as a mediator of myeloid differentiation and may play a role in leukemogenesis. [provided by RefSeq, Aug 2009] (NCBI Entrez Gene Database, 5997)
Link: http://www.ncbi.nlm.nih.gov/gene/5997
